Organism: Rattus norvegicus
Source: Rat Genome Database disease ontology annotations
Evidence codes: ISO sequence orthology

Genes annotated directly (1):
- Ephb4 (EPH receptor B4): ISO from OMIM; ISO from ClinVar PMID:16199547

Disease: Capillary Malformation-Arteriovenous Malformation 2
An autosomal dominant disorder with variable expressivity. Patients have small multifocal cutaneous capillary malformations (CMs) on the head, neck, trunk, and/or extremities, sometimes in association with arteriovenous malformations (AVMs), which are typically located in the brain, face, or extremities.
Identifier: DOID:9002861
Synonyms: CMAVM2
Parent terms: is a Capillary Malformation-Arteriovenous Malformation
